congenital heart defects, dysmorphic facial features, and intellectual developmental disorder
Mus musculus, Rat Genome Database disease ontology annotations

A syndrome characterized by congenital heart defects, dysmorphic facial features, and impaired intellectual developmental that has material basis in heterozygous mutation in the CDK13 gene on chromosome 7p14.1.

Identifier: DOID:0112247
Synonyms: CDK13-Related CHDFIDD; CDK13-RELATED CONDITION; CDK13-Related Disorder; CHDFIDD
Parent terms: is a autosomal dominant disease; is a intellectual disability; is a congenital heart disease; is a syndrome; is a Facies; is a Developmental Disabilities; is a Craniofacial Abnormalities
Evidence codes: IAGP association of genotype and phenotype; ISO sequence orthology

Genes annotated directly (1):
- Cdk13 (cyclin dependent kinase 13): IAGP from MouseDO; ISO from OMIM; ISO from ClinVar PMID:25741868; 4 more
